GO term: amyloid-beta clearance by transcytosis
Species: Gallus gallus
Database: Gene Ontology annotations
Description: The process in which amyloid-beta is removed from extracellular brain regions by cell surface receptor-mediated endocytosis, followed by transcytosis across the blood-brain barrier.
Identifier: GO:0150093
Parent terms: is a transcytosis; is a amyloid-beta clearance
Aspect: biological process
Evidence codes: IEA electronic annotation

Genes annotated directly: involved in, IEA (5):
- CLTC (clathrin heavy chain)
- LRP1 (LDL receptor related protein 1)
- LRPAP1 (LDL receptor related protein associated protein 1)
- PICALM (phosphatidylinositol binding clathrin assembly protein)
- RAB11A (RAB11A, member RAS oncogene family)
